DCC Mediated Attractive Signaling R-HSA-418885
Homo sapiens, Enrichr library Reactome 2022

Set type: genes taking part in a curated pathway
Resource: https://reactome.org/download-data

Genes (14):
- CDC42 (cell division cycle 42)
- PTK2 (protein tyrosine kinase 2)
- RNASE1 (ribonuclease A family member 1, pancreatic)
- ABLIM3 (actin binding LIM protein family member 3)
- SRC (SRC proto-oncogene, non-receptor tyrosine kinase)
- FYN (FYN proto-oncogene, Src family tyrosine kinase)
- NTN1 (netrin 1)
- ABLIM1 (actin binding LIM protein 1)
- DOCK1 (dedicator of cytokinesis 1)
- NCK1 (NCK adaptor protein 1)
- DCC (DCC netrin 1 receptor)
- TRIO (trio Rho guanine nucleotide exchange factor)
- ABLIM2 (actin binding LIM protein family member 2)
- WASL (WASP like actin nucleation promoting factor)
